# Epiphyseal stippling of toe phalanges

Organism: Homo sapiens
Source: Human Phenotype Ontology gene annotations

The presence of abnormal punctate (speckled, dot-like) calcifications in the epiphyses of phalanges of the toes.

Genes with this phenotype in their diseases (1):
- ARSL (arylsulfatase L): Brachytelephalangic chondrodysplasia punctata (ORPHA:79345, occasional)

Identifier: HP:0010171
Synonyms: Speckled calcifications in long toe bones; Stippling of the epiphyses of the toes
Parent terms: is a Abnormal toe epiphysis morphology; is a Epiphyseal stippling
